Disease: Congenital Generalized Lipodystrophy Type 1
Species: Homo sapiens
Database: DisGeNET, all sources
UMLS: C1720862
Class: Disease or Syndrome

Score 0.3 or more (3):
AGPAT2 BSCL2 AGPS

Score below 0.1, mostly text-mined (3):
LEP, ADIPOQ, GHRL
